Organism: Homo sapiens
Source: Harmonizome dataset HPO Gene-Disease Associations
Set type: phenotype
Association: gene-phenotype associations by mapping disease genes to disease phenotypes
Measurement: association by data aggregation

Genes (122):
- AKT1 (AKT serine/threonine kinase 1)
- NOP10 (NOP10 ribonucleoprotein)
- SDHC (succinate dehydrogenase complex subunit C)
- SLCO2A1 (solute carrier organic anion transporter family member 2A1)
- RBM20 (RNA binding motif protein 20)
- PSEN1 (presenilin 1)
- DSP (desmoplakin)
- COL14A1 (collagen type XIV alpha 1 chain)
- PIK3CA (phosphatidylinositol-4,5-bisphosphate 3-kinase catalytic subunit alpha)
- LDB3 (LIM domain binding 3)
- GJB2 (gap junction protein beta 2)
- SNAP29 (synaptosome associated protein 29)
- TERC (telomerase RNA component)
- SERPINB7 (serpin family B member 7)
- TTN (titin)
- SDHA (succinate dehydrogenase complex flavoprotein subunit A)
- MYH6 (myosin heavy chain 6)
- TERT (telomerase reverse transcriptase)
- TNNC1 (troponin C1, slow skeletal and cardiac type)
- TAFAZZIN (tafazzin, phospholipid-lysophospholipid transacylase)
- BAG3 (BAG cochaperone 3)
- KLLN (killin, p53 regulated DNA replication inhibitor)
- FHL2 (four and a half LIM domains 2)
- ABCC9 (ATP binding cassette subfamily C member 9)
- TXNRD2 (thioredoxin reductase 2)
- SGCD (sarcoglycan delta)
- PKP1 (plakophilin 1)
- FGFR3 (fibroblast growth factor receptor 3)
- SCN5A (sodium voltage-gated channel alpha subunit 5)
- CARD14 (caspase recruitment domain family member 14)
- USB1 (U6 snRNA biogenesis phosphodiesterase 1)
- PTEN (phosphatase and tensin homolog)
- ACTN2 (actinin alpha 2)
- GJA1 (gap junction protein alpha 1)
- SAT1 (spermidine/spermine N1-acetyltransferase 1)
- GJB3 (gap junction protein beta 3)
- NEXN (nexilin F-actin binding protein)
- PTCH1 (patched 1)
- TGM1 (transglutaminase 1)
- MBTPS2 (membrane bound transcription factor peptidase, site 2)
- KRT2 (keratin 2)
- CERS3 (ceramide synthase 3)
- CSRP3 (cysteine and glycine rich protein 3)
- KRAS (KRas proto-oncogene, GTPase)
- WRAP53 (WD repeat containing antisense to TP53)
- AAGAB (alpha and gamma adaptin binding protein)
- TNNI3 (troponin I3, cardiac type)
- CYP4F22 (cytochrome P450 family 4 subfamily F member 22)
- KRT6C (keratin 6C)
- KRT16 (keratin 16)
- KRT6B (keratin 6B)
- RHBDF2 (rhomboid 5 homolog 2)
- DKC1 (dyskerin pseudouridine synthase 1)
- ALOX12B (arachidonate 12-lipoxygenase, 12R type)
- FKTN (fukutin)
- PEPD (peptidase D)
- BRAF (B-Raf proto-oncogene, serine/threonine kinase)
- LORICRIN (loricrin cornified envelope precursor protein)
- TRPV3 (transient receptor potential cation channel subfamily V member 3)
- DSC2 (desmocollin 2)
- ACTC1 (actin alpha cardiac muscle 1)
- KRT1 (keratin 1)
- ATP2A2 (ATPase sarcoplasmic/endoplasmic reticulum Ca2+ transporting 2)
- TCAP (titin-cap)
- POMP (proteasome maturation protein)
- JUP (junction plakoglobin)
- KRT5 (keratin 5)
- KRT17 (keratin 17)
- MAP2K1 (mitogen-activated protein kinase kinase 1)
- KRT10 (keratin 10)
- GATAD1 (GATA zinc finger domain containing 1)
- LEMD3 (LEM domain containing 3)
- RSPO1 (R-spondin 1)
- MYPN (myopalladin)
- TPM1 (tropomyosin 1)
- SDHB (succinate dehydrogenase complex iron sulfur subunit B)
- KRT14 (keratin 14)
- HPGD (15-hydroxyprostaglandin dehydrogenase)
- GJB4 (gap junction protein beta 4)
- DSG1 (desmoglein 1)
- TNNT2 (troponin T2, cardiac type)
- ABCA12 (ATP binding cassette subfamily A member 12)
- DOLK (dolichol kinase)
- CRYAB (crystallin alpha B)
- MYH7 (myosin heavy chain 7)
- MT-TS1 (mitochondrially encoded tRNA serine 1 (UCN))
- DSG2 (desmoglein 2)
- PRDM16 (PR/SET domain 16)
- DST (dystonin)
- ALOXE3 (arachidonate epidermal lipoxygenase 3)
- PSEN2 (presenilin 2)
- NLRP1 (NLR family pyrin domain containing 1)
- NIPAL4 (NIPA like domain containing 4)
- TMPO (thymopoietin)
- NHP2 (NHP2 ribonucleoprotein)
- MYBPC3 (myosin binding protein C3)
- MAP2K2 (mitogen-activated protein kinase kinase 2)
- RAF1 (Raf-1 proto-oncogene, serine/threonine kinase)
- MCOLN1 (mucolipin TRP cation channel 1)
- CTSC (cathepsin C)
- PNPLA1 (patatin like domain 1, omega-hydroxyceramide transacylase)
- TINF2 (TERF1 interacting nuclear factor 2)
- LAMA4 (laminin subunit alpha 4)
- FGFR2 (fibroblast growth factor receptor 2)
- KRT9 (keratin 9)
- TAT (tyrosine aminotransferase)
- DES (desmin)
- AAAS (aladin WD repeat nucleoporin)
- CTC1 (CST telomere replication complex component 1)
- GJB6 (gap junction protein beta 6)
- VCL (vinculin)
- GMPPA (GDP-mannose pyrophosphorylase A)
- KRT6A (keratin 6A)
- PLN (phospholamban)
- DMD (dystrophin)
- SDHD (succinate dehydrogenase complex subunit D)
- RTEL1 (regulator of telomere elongation helicase 1)
- TP63 (tumor protein p63)
- SLURP1 (secreted LY6/PLAUR domain containing 1)
- FERMT1 (FERM domain containing kindlin 1)
- WNT10A (Wnt family member 10A)
- AQP5 (aquaporin 5)

Gene set: palmoplantar keratoderma
A keratosis characterized by abnormal thickening of the palms and the soles. (Human Disease Ontology, DOID_3390)
Link: http://compbio.charite.de/hpoweb/showterm?id=HP:0000982
